microRNA set: TECR
Species: Homo sapiens
Database: miEAA, NPInter precursor

microRNAs (2):
- hsa-mir-122
- hsa-mir-196a-2
